Crotalus durissus ruruima: curated Gene Ontology annotations
Source: UniProt-GOA
Evidence codes: IDA direct assay; ISS sequence or structural similarity

defense response to Gram-negative bacterium (biological process, GO:0050829)
- P86169 (Basic phospholipase A2 A): involved in, IDA PMID:19013478

venom-mediated inhibition of voltage-gated potassium channel activity (biological process, GO:0044562)
- P63327 (Crotamine Ile-19): involved in, ISS in interaction with taxon 40674 PMID:22498659

A2-type glycerophospholipase activity (molecular function, GO:0004623)
- P86169: enables, IDA PMID:19013478

calcium ion binding (molecular function, GO:0005509)
- P86169: enables, IDA PMID:19013478

extracellular region (cellular component, GO:0005576)
- P86169: located in, IDA PMID:19013478
